Flexion contracture (part 1 of 2)
Homo sapiens, Human Phenotype Ontology gene annotations

A flexion contracture is a bent (flexed) joint that cannot be straightened actively or passively. It is thus a chronic loss of joint motion due to structural changes in muscle, tendons, ligaments, or skin that prevents normal movement of joints.

Identifier: HP:0001371
Synonyms: Flexed joint that cannot be straightened; Flexion contractures; Flexion contractures of joints
Parent terms: is a Joint contracture
Child terms with annotated genes: Congenital contracture (165); Multiple joint contractures (76); Decreased cervical spine flexion due to contractures of posterior cervical muscles (7); Contractures of the large joints (5); Progressive flexion contractures (7); Flexion contracture of digit (354); Jaw contracture (1)
Further genes annotated only to more specific terms: 373

Genes with this phenotype in their diseases (341):
- ACADS: short chain acyl-CoA dehydrogenase deficiency (OMIM:201470)
- ACTA1: Typical nemaline myopathy (ORPHA:171436, occasional); Intermediate nemaline myopathy (ORPHA:171433, frequent); Severe congenital nemaline myopathy (ORPHA:171430, frequent); 2 more
- ADCY6: lethal congenital contracture syndrome 8 (OMIM:616287)
- ADGRG1: Bilateral perisylvian polymicrogyria (ORPHA:98889, frequent)
- ADGRG6: lethal congenital contracture syndrome 9 (OMIM:616503, 1/4)
- AHSG: Alopecia-intellectual disability syndrome (ORPHA:2850, occasional)
- AIFM1: spondyloepimetaphyseal dysplasia, Bieganski type (OMIM:300232)
- AIMP2: leukodystrophy, hypomyelinating, 17 (OMIM:618006, 2/4)
- ALDH3A2: Sjogren-Larsson syndrome (OMIM:270200, 6/6)
- ALG1: ALG1-congenital disorder of glycosylation (OMIM:608540)
- ALG13: developmental and epileptic encephalopathy, 36 (OMIM:300884, 1/1)
- ALG14: Congenital myasthenic syndrome with glycosylation defect (ORPHA:353327, occasional)
- ALG2: Congenital myasthenic syndrome with glycosylation defect (ORPHA:353327, occasional)
- ALG3: ALG3-congenital disorder of glycosylation (OMIM:601110)
- ALG9: Gillessen-Kaesbach-Nishimura syndrome (OMIM:263210, 1/10)
- ANKRD55: Rheumatoid factor-negative polyarticular juvenile idiopathic arthritis (ORPHA:85408, occasional)
- ANO5: Anoctamin-5-related limb-girdle muscular dystrophy R12 (ORPHA:206549, occasional)
- ANTXR2: hyaline fibromatosis syndrome (OMIM:228600, 4/5)
- AP1S2 (adaptor related protein complex 1 subunit sigma 2): syndromic X-linked intellectual disability 5 (OMIM:304340)
- AP4B1 (adaptor related protein complex 4 subunit beta 1): hereditary spastic paraplegia 47 (OMIM:614066)
- AP4E1: hereditary spastic paraplegia 51 (OMIM:613744)
- AP4S1: hereditary spastic paraplegia 52 (OMIM:614067)
- APC2: Sotos syndrome (ORPHA:821, occasional)
- ARSB: mucopolysaccharidosis type 6 (OMIM:253200, 28/28)
- ARX: Partington syndrome (OMIM:309510)
- ASAH1: Spinal muscular atrophy-progressive myoclonic epilepsy syndrome (ORPHA:2590); Farber disease (ORPHA:333, very frequent)
- ASCC1: spinal muscular atrophy with congenital bone fractures 2 (OMIM:616867)
- ASXL1: Bohring-Opitz syndrome (OMIM:605039, 6/7)
- ATAD1: hyperekplexia 4 (OMIM:618011)
- ATM: Familial colorectal cancer Type X (ORPHA:440437, occasional)
- ATP11A: leukodystrophy, hypomyelinating, 24 (OMIM:619851, 1/1)
- ATPAF2: mitochondrial complex V (ATP synthase) deficiency, nuclear type 1 (OMIM:604273, 1/1)
- ATRX: X-linked alpha-thalassemia-intellectual disability syndrome (ORPHA:847, occasional)
- B3GALT6: spondyloepimetaphyseal dysplasia with joint laxity, type 1, with or without fractures (OMIM:271640)
- B4GALT7: Ehlers-Danlos syndrome, spondylodysplastic type, 1 (OMIM:130070, 4/9); B4GALT7-related spondylodysplastic Ehlers-Danlos syndrome (ORPHA:75496, very frequent)
- BANF1: Nestor-Guillermo progeria syndrome (OMIM:614008, 2/2)
- BCOR: microphthalmia, syndromic 2 (OMIM:300166, occasional)
- BICD2: BICD2-related autosomal dominant childhood-onset proximal spinal muscular atrophy (ORPHA:363454, occasional); spinal muscular atrophy, lower extremity-predominant, 2b, prenatal onset, autosomal dominant (OMIM:618291)
- BIN1: myopathy, centronuclear, 2 (OMIM:255200, 3/5)
- BMPR1A: Familial colorectal cancer Type X (ORPHA:440437, occasional)
- BRCA2: Familial colorectal cancer Type X (ORPHA:440437, occasional)
- CACNA1A: developmental and epileptic encephalopathy, 42 (OMIM:617106)
- CACNA1C: neurodevelopmental disorder with hypotonia, language delay, and skeletal defects with or without seizures (OMIM:620029, 1/1)
- CAPN3: autosomal recessive limb-girdle muscular dystrophy type 2A (OMIM:253600); Calpain-3-related limb-girdle muscular dystrophy R1 (ORPHA:267, frequent)
- CARS1: microcephaly, developmental delay, and brittle hair syndrome (OMIM:618891, 1/4)
- CAV1: Diffuse cutaneous systemic sclerosis (ORPHA:220393, frequent)
- CAVIN1: congenital generalized lipodystrophy type 4 (OMIM:613327, 2/5)
- CCN2: Diffuse cutaneous systemic sclerosis (ORPHA:220393, frequent)
- CCR6: Diffuse cutaneous systemic sclerosis (ORPHA:220393, frequent)
- CD247 (CD247 molecule): Rheumatoid factor-negative polyarticular juvenile idiopathic arthritis (ORPHA:85408, occasional)
- CDC42: Takenouchi-Kosaki syndrome (ORPHA:487796, occasional)
- CDON: Midline interhemispheric variant of holoprosencephaly (ORPHA:93926, occasional); Lobar holoprosencephaly (ORPHA:93924, very rare); Alobar holoprosencephaly (ORPHA:93925, occasional); 1 more
- CFL2: Typical nemaline myopathy (ORPHA:171436, occasional)
- CHEK2: Familial colorectal cancer Type X (ORPHA:440437, occasional)
- CHRNA1: lethal multiple pterygium syndrome (OMIM:253290)
- CHRNB1: congenital myasthenic syndrome 2A (OMIM:616313, 1/1)
- CHRND: lethal multiple pterygium syndrome (OMIM:253290)
- CHRNG (cholinergic receptor nicotinic gamma subunit): autosomal recessive multiple pterygium syndrome (OMIM:265000, 1/3); lethal multiple pterygium syndrome (OMIM:253290)
- CHST3: spondyloepiphyseal dysplasia with congenital joint dislocations (OMIM:143095); CHST3-related skeletal dysplasia (ORPHA:263463, very frequent)
- CLCF1: Crisponi syndrome (ORPHA:1545, very frequent)
- CLDN11 (claudin 11): leukodystrophy, hypomyelinating, 22 (OMIM:619328, 3/3)
- CLPB: 3-methylglutaconic aciduria, type VIIB (OMIM:616271, 1/5)
- CNTNAP1 (contactin associated protein 1): congenital hypomyelinating neuropathy 3 (OMIM:618186, very rare)
- COL11A2: otospondylomegaepiphyseal dysplasia, autosomal recessive (OMIM:215150)
- COL12A1: Ullrich congenital muscular dystrophy (ORPHA:75840, very frequent); Bethlem myopathy 2 (OMIM:616471, 1/1); Ullrich congenital muscular dystrophy 2 (OMIM:616470, 3/3); 2 more
- COL25A1: Neurogenic arthrogryposis multiplex congenita (ORPHA:1143, obligate)
- COL2A1: spondyloepiphyseal dysplasia with metatarsal shortening (OMIM:609162)
- COL6A1: Ullrich congenital muscular dystrophy (ORPHA:75840, very frequent); Ullrich congenital muscular dystrophy 1A (OMIM:254090); Bethlem muscular dystrophy (ORPHA:610, very frequent)
- COL6A2: Ullrich congenital muscular dystrophy (ORPHA:75840, very frequent); Bethlem muscular dystrophy (ORPHA:610, very frequent)
- COL6A3: Ullrich congenital muscular dystrophy (ORPHA:75840, very frequent); Bethlem muscular dystrophy (ORPHA:610, very frequent)
- COL7A1: Autosomal recessive generalized dystrophic epidermolysis bullosa, severe form (ORPHA:79408, very frequent); recessive dystrophic epidermolysis bullosa (OMIM:226600); Autosomal recessive generalized dystrophic epidermolysis bullosa, intermediate form (ORPHA:89842, occasional)
- COQ7: primary coenzyme Q10 deficiency 8 (OMIM:616733)
- CREBBP: Menke-Hennekam syndrome 1 (OMIM:618332, 4/24); Rubinstein-Taybi syndrome due to CREBBP mutations (OMIM:180849)
- CRIPTO: Midline interhemispheric variant of holoprosencephaly (ORPHA:93926, occasional); Lobar holoprosencephaly (ORPHA:93924, very rare); Alobar holoprosencephaly (ORPHA:93925, occasional); 1 more
- CRLF1: Crisponi syndrome (ORPHA:1545, very frequent)
- DARS2: Leukoencephalopathy with brain stem and spinal cord involvement-high lactate syndrome (ORPHA:137898, very rare); leukoencephalopathy with brain stem and spinal cord involvement-high lactate syndrome (OMIM:611105)
- DCX (doublecortin): Lissencephaly type 1 due to doublecortin gene mutation (ORPHA:2148, frequent)
- DEGS1: leukodystrophy, hypomyelinating, 18 (OMIM:618404)
- DISP1: Midline interhemispheric variant of holoprosencephaly (ORPHA:93926, occasional); Lobar holoprosencephaly (ORPHA:93924, very rare); Alobar holoprosencephaly (ORPHA:93925, occasional); 1 more
- DLK1: Kagami-Ogata syndrome due to paternal uniparental disomy of chromosome 14 (ORPHA:96334, frequent); Kagami-Ogata syndrome due to maternal 14q32.2 microdeletion (ORPHA:254528, frequent)
- DLL1: Midline interhemispheric variant of holoprosencephaly (ORPHA:93926, occasional); Lobar holoprosencephaly (ORPHA:93924, very rare); Alobar holoprosencephaly (ORPHA:93925, occasional); 1 more
- DMD: Duchenne muscular dystrophy (OMIM:310200); Duchenne muscular dystrophy (ORPHA:98896, very frequent)
- DNAJB6: autosomal dominant limb-girdle muscular dystrophy type 1D (DNAJB6) (OMIM:603511, occasional)
- DNM2: fetal akinesia-cerebral and retinal hemorrhage syndrome (OMIM:615368, 3/3); autosomal dominant centronuclear myopathy (OMIM:160150)
- DPAGT1 (dolichyl-phosphate N-acetylglucosaminephosphotransferase 1): Congenital myasthenic syndrome with glycosylation defect (ORPHA:353327, occasional); DPAGT1-CDG (ORPHA:86309, occasional); DPAGT1-congenital disorder of glycosylation (OMIM:608093, occasional)
- DST: hereditary sensory and autonomic neuropathy type 6 (OMIM:614653, 3/3)
- EBP: X-linked dominant chondrodysplasia punctata (ORPHA:35173, occasional)
- ECE1: Hirschsprung disease, cardiac defects, and autonomic dysfunction (OMIM:613870, 1/1)
- EED (embryonic ectoderm development): Cohen-Gibson syndrome (OMIM:617561)
- ELN: Williams-Beuren syndrome (OMIM:194050, frequent)
- EP300: Rubinstein-Taybi syndrome due to CREBBP mutations (OMIM:180849)
- EPCAM: Lynch syndrome (ORPHA:144, occasional)
- ERCC1: Cockayne syndrome type 2 (ORPHA:90322, occasional)
- ERCC2: trichothiodystrophy 1, photosensitive (OMIM:601675)
- ERCC4: xeroderma pigmentosum group F (OMIM:278760, occasional)
- ERCC6: Cockayne syndrome type 3 (ORPHA:90324, very rare); Cockayne syndrome type 2 (ORPHA:90322, occasional); cerebrooculofacioskeletal syndrome 1 (OMIM:214150, 2/3)
- ERCC8: Cockayne syndrome type 3 (ORPHA:90324, very rare); Cockayne syndrome type 2 (ORPHA:90322, occasional)
- ERGIC1: Neurogenic arthrogryposis multiplex congenita (ORPHA:1143, obligate)
- ERLIN2 (ER lipid raft associated 2): Autosomal spastic paraplegia type 18 (ORPHA:209951, very frequent)
- EXOC2 (exocyst complex component 2): neurodevelopmental disorder with dysmorphic facies and cerebellar hypoplasia (OMIM:619306, 2/3)
- EXOC8: neurodevelopmental disorder with microcephaly, seizures, and brain atrophy (OMIM:619076, 2/3)
- EXOSC3: pontocerebellar hypoplasia type 1B (OMIM:614678)
- EXOSC9: pontocerebellar hypoplasia, type 1D (OMIM:618065)
- FANCC: Fanconi anemia complementation group C (OMIM:227645, 1/1)
- FBN1: Neonatal Marfan syndrome (ORPHA:284979, very frequent); Marfan syndrome (OMIM:154700)
- FBN2: Congenital contractural arachnodactyly (ORPHA:115, very frequent)
- FERMT1: Kindler epidermolysis bullosa (ORPHA:2908, occasional)
- FGF8 (fibroblast growth factor 8): Midline interhemispheric variant of holoprosencephaly (ORPHA:93926, occasional); Lobar holoprosencephaly (ORPHA:93924, very rare); Alobar holoprosencephaly (ORPHA:93925, occasional); 1 more
- FGFR1: Lobar holoprosencephaly (ORPHA:93924, very rare); Semilobar holoprosencephaly (ORPHA:220386, occasional)
- FGFR2: Antley-Bixler syndrome without genital anomalies or disordered steroidogenesis (OMIM:207410)
- FHL1: reducing body myopathy 1B (OMIM:300718, 1/1); myopathy, reducing body, X-linked, early-onset, severe (OMIM:300717)
- FITM2: Siddiqi syndrome (OMIM:618635, 3/5)
- FKTN: Congenital muscular dystrophy, Fukuyama type (ORPHA:272, very frequent); autosomal recessive limb-girdle muscular dystrophy type 2M (OMIM:611588); muscular dystrophy-dystroglycanopathy (congenital with brain and eye anomalies), type A, 4 (OMIM:253800)
- FLNA: Melnick-Needles syndrome (OMIM:309350, 1/1); Terminal osseous dysplasia-pigmentary defects syndrome (ORPHA:88630, frequent)
- FOXH1: Midline interhemispheric variant of holoprosencephaly (ORPHA:93926, occasional); Lobar holoprosencephaly (ORPHA:93924, very rare); Alobar holoprosencephaly (ORPHA:93925, occasional); 1 more
- FOXP1: FOXP1 Syndrome (ORPHA:391372, frequent)
- FUCA1: fucosidosis (OMIM:230000, 1/1)
- GAD1: developmental and epileptic encephalopathy 89 (OMIM:619124, 6/11)
- GAS1: Midline interhemispheric variant of holoprosencephaly (ORPHA:93926, occasional); Lobar holoprosencephaly (ORPHA:93924, very rare); Alobar holoprosencephaly (ORPHA:93925, occasional); 1 more
- GBA1 (glucosylceramidase beta 1): Fetal Gaucher disease (ORPHA:85212, frequent); Gaucher disease type 2 (ORPHA:77260, frequent)
- GBE1: glycogen storage disease due to glycogen branching enzyme deficiency (OMIM:232500, 1/2)
- GDAP1: Charcot-Marie-Tooth disease, axonal, with vocal cord paresis, autosomal recessive (OMIM:607706, 3/9); Autosomal recessive Charcot-Marie-Tooth disease with hoarseness (ORPHA:101097, frequent)
- GDF5: acromesomelic dysplasia 2A (OMIM:200700)
- GFM2: combined oxidative phosphorylation deficiency 39 (OMIM:618397, very rare)
- GFPT1: Congenital myasthenic syndrome with glycosylation defect (ORPHA:353327, occasional)
- GLDN: lethal congenital contracture syndrome 11 (OMIM:617194, 1/6)
- GLI2: Midline interhemispheric variant of holoprosencephaly (ORPHA:93926, occasional); Lobar holoprosencephaly (ORPHA:93924, very rare); Alobar holoprosencephaly (ORPHA:93925, occasional); 1 more
- GLUL: congenital brain dysgenesis due to glutamine synthetase deficiency (OMIM:610015, 1/2)
- GMPPB: Congenital myasthenic syndrome with glycosylation defect (ORPHA:353327, occasional)
- GNB2: neurodevelopmental disorder with hypotonia and dysmorphic facies (OMIM:619503, 1/12)
- GNPAT: rhizomelic chondrodysplasia punctata type 2 (OMIM:222765)
- GNPTAB: Mucolipidosis type III alpha/beta (ORPHA:423461, frequent)
- GOLGA2: developmental delay with hypotonia, myopathy, and brain abnormalities (OMIM:620240, 1/1)
- GPT2: glutamate pyruvate transaminase 2 deficiency (OMIM:616281, 3/14)
- GRID2: autosomal recessive spinocerebellar ataxia 18 (OMIM:616204, 1/4)
- GUSB: mucopolysaccharidosis type 7 (OMIM:253220, 21/25)
- H3-3A (H3.3 histone A): Bryant-Li-Bhoj neurodevelopmental syndrome 1 (OMIM:619720, 10/33)
- HACD1: Congenital fiber-type disproportion myopathy (ORPHA:2020, frequent)
- HBA1: Alpha-thalassemia-intellectual disability syndrome linked to chromosome 16 (ORPHA:98791, occasional)
- HBA2: Alpha-thalassemia-intellectual disability syndrome linked to chromosome 16 (ORPHA:98791, occasional)
- HINT1: Autosomal recessive axonal neuropathy with neuromyotonia (ORPHA:324442, occasional)
- HLA-DRB1: Diffuse cutaneous systemic sclerosis (ORPHA:220393, frequent)
- HPDL: neurodevelopmental disorder with progressive spasticity and brain white matter abnormalities (OMIM:619026, 5/12)
- HSPD1: leukodystrophy, hypomyelinating, 4 (OMIM:612233)
- HSPG2: Dyssegmental dysplasia, Silverman-Handmaker type (ORPHA:1865, occasional)
- HUWE1: intellectual developmental disorder, X-linked, syndromic, Turner type (OMIM:309590, 5/17)
- IARS2: cataract-growth hormone deficiency-sensory neuropathy-sensorineural hearing loss-skeletal dysplasia syndrome (OMIM:616007)
- IDS: mucopolysaccharidosis type 2 (OMIM:309900, 74/109)
- IDUA: Hurler syndrome (OMIM:607014)
- IL2RA: Rheumatoid factor-negative polyarticular juvenile idiopathic arthritis (ORPHA:85408, occasional)
- IL2RB: Rheumatoid factor-negative polyarticular juvenile idiopathic arthritis (ORPHA:85408, occasional)
- IRF5: Diffuse cutaneous systemic sclerosis (ORPHA:220393, frequent)
- ITGA7 (integrin subunit alpha 7): Congenital fiber-type disproportion myopathy (ORPHA:2020, frequent)
- ITGB4: Epidermolysis bullosa simplex with pyloric atresia (ORPHA:158684, occasional)
- ITGB6: Alopecia-intellectual disability syndrome (ORPHA:2850, occasional)
- KBTBD13: Childhood-onset nemaline myopathy (ORPHA:171439, occasional)
- KCNJ11: diabetes mellitus, permanent neonatal 2 (OMIM:618856, 3/13)
- KCNJ6: Keppen-Lubinsky syndrome (ORPHA:435628, frequent); Keppen-Lubinsky syndrome (OMIM:614098, 1/3)
- KCNK3: developmental delay with sleep apnea (OMIM:621402, 1/1)
- KCNN3: Zimmermann-Laband syndrome 3 (OMIM:618658)
- KDM5C: intellectual developmental disorder, X-linked, syndromic, Claes-Jensen type (OMIM:300534, 1/6)
- KIAA0753: short-rib thoracic dysplasia 21 without polydactyly (OMIM:619479, 2/3)
- KIF1A: intellectual disability, autosomal dominant 9 (OMIM:614255, occasional)
- KLC2: spastic paraplegia, optic atropy, and neuropathy (OMIM:609541)
- KLHL40: Severe congenital nemaline myopathy (ORPHA:171430, frequent); nemaline myopathy 8 (OMIM:615348, 24/27)
- KLHL41: Typical nemaline myopathy (ORPHA:171436, occasional); Intermediate nemaline myopathy (ORPHA:171433, frequent); Severe congenital nemaline myopathy (ORPHA:171430, frequent); 1 more
- KRAS: Lynch syndrome (ORPHA:144, occasional)
- KRT1: Ichthyosis hystrix of Curth-Macklin (ORPHA:79503, frequent)
- KY: myofibrillar myopathy 7 (OMIM:617114, 1/1)
- LAMA2: Laminin subunit alpha 2-related congenital muscular dystrophy (ORPHA:258, frequent); congenital merosin-deficient muscular dystrophy 1A (OMIM:607855, 5/9)
